Organism: Homo sapiens
Source: GenCC gene-disease validity submissions

Genes (2):
- PRRT2 (proline rich transmembrane protein 2): strong (autosomal dominant, Genomics England PanelApp); supportive (autosomal dominant, Orphanet) PMID:23398397
- KCNA1 (potassium voltage-gated channel subfamily A member 1): supportive (autosomal dominant, Orphanet) PMID:29294000

Disease: episodic kinesigenic dyskinesia 1
Identifier: MONDO:0007494
